Rock1
Mus musculus, miEAA, miRTarBase mature

microRNAs (2):
mmu-miR-148a-3p, mmu-miR-494-3p
